GO term: translesion synthesis
Species: Schizosaccharomyces pombe
Database: Gene Ontology annotations
Description: The replication of damaged DNA by synthesis across a lesion in the template strand; a specialized DNA polymerase or replication complex inserts a defined nucleotide across from the lesion which allows DNA synthesis to continue beyond the lesion. This process can be mutagenic depending on the damaged nucleotide and the inserted nucleotide.
Identifier: GO:0019985
Synonyms: bypass DNA synthesis
Parent terms: is a DNA damage tolerance; is a DNA synthesis involved in DNA replication
Child terms with annotated genes: error-prone translesion synthesis (8); error-free translesion synthesis (6)
Aspect: biological process
Evidence codes: IBA biological aspect of ancestor; IEA electronic annotation; IMP mutant phenotype; ISO sequence orthology; ISS sequence or structural similarity

Genes annotated directly (6):
- eso1 (mitotic cohesin N-acetyltransferase/DNA polymerase eta Eso1 fusion protein): involved in, IMP PMID:20404181
- kpa1 (DinB-like DNA repair polymerase kappa): involved in, IMP PMID:20404181
- pcn1 (DNA polymerase delta processivity factor): involved in, IBA
- rad8 (ATP-dependent chromatin remodeller/ubiquitin-protein ligase E3 Rad8): involved in, ISS
- rev3 (DNA polymerase zeta catalytic subunit Rev3): involved in, IEA
- wss1 (DNA repair WLM domain metallopeptidase Wss1): involved in, ISO

Further genes annotated to more specific terms (4):
dpb2, pol4, rev1, rev7
